# Extra-Adrenal Paraganglioma

Organism: Homo sapiens
Source: DisGeNET, all sources
Class: Neoplastic Process

Score 0.1 to 0.3 (4):
- SDHB (succinate dehydrogenase complex iron sulfur subunit B)
- SDHD (succinate dehydrogenase complex subunit D)
- SDHC (succinate dehydrogenase complex subunit C)
- SDHAF2 (succinate dehydrogenase complex assembly factor 2)

Score below 0.1, mostly text-mined (8):
RET CDKN2A SARDH SDHA SORD SST SDS EGLN1

UMLS: C0030422
